# TG(18:1(11Z)/18:2(9Z,12Z)/18:1(11Z))

Organism: Homo sapiens
Source: Harmonizome dataset HMDB Metabolites of Enzymes
Set type: metabolite
Association: protein-metabolite associations by manual literature curation
Measurement: association by literature curation

Genes (34):
- MOGAT1 (monoacylglycerol O-acyltransferase 1)
- LIPF (lipase F, gastric type)
- PNLIPRP1 (pancreatic lipase related protein 1)
- APOE (apolipoprotein E)
- CPT1A (carnitine palmitoyltransferase 1A)
- MOGAT2 (monoacylglycerol O-acyltransferase 2)
- P4HB (prolyl 4-hydroxylase subunit beta)
- PNLIP (pancreatic lipase)
- SLC27A1 (solute carrier family 27 member 1)
- LIPG (lipase G, endothelial type)
- CPT1B (carnitine palmitoyltransferase 1B)
- APOC3 (apolipoprotein C3)
- LPL (lipoprotein lipase)
- PNPLA3 (patatin like domain 3, 1-acylglycerol-3-phosphate O-acyltransferase)
- DGAT2 (diacylglycerol O-acyltransferase 2)
- LIPE (lipase E, hormone sensitive type)
- MTTP (microsomal triglyceride transfer protein)
- LIPA (lipase A, lysosomal acid type)
- APOA4 (apolipoprotein A4)
- LIPC (lipase C, hepatic type)
- APOA1 (apolipoprotein A1)
- CETP (cholesteryl ester transfer protein)
- APOB (apolipoprotein B)
- CEL (carboxyl ester lipase)
- MOGAT3 (monoacylglycerol O-acyltransferase 3)
- MGLL (monoglyceride lipase)
- PLB1 (phospholipase B1)
- CES1 (carboxylesterase 1)
- DGAT1 (diacylglycerol O-acyltransferase 1)
- CD36 (CD36 molecule (CD36 blood group))
- CPT2 (carnitine palmitoyltransferase 2)
- PNLIPRP2 (pancreatic lipase related protein 2 (gene/pseudogene))
- PNPLA4 (patatin like domain 4, phospholipase and triacylglycerol lipase)
- APOA5 (apolipoprotein A5)

Link: http://www.hmdb.ca/metabolites/HMDB49387
